Pathway: BIOCARTA_ATRBRCA_PATHWAY
Species: Homo sapiens
Database: MSigDB C2, Enrichment Map gene sets

Genes (20):
- FANCA (FA complementation group A)
- NBN (nibrin)
- RAD51 (RAD51 recombinase)
- RAD1 (RAD1 checkpoint DNA exonuclease)
- BRCA2 (BRCA2 DNA repair associated)
- FANCG (FA complementation group G)
- ATR (ATR checkpoint kinase)
- FANCE (FA complementation group E)
- RAD17 (RAD17 checkpoint clamp loader component)
- RAD9A (RAD9 checkpoint clamp component A)
- TREX1 (three prime repair exonuclease 1)
- FANCD2 (FA complementation group D2)
- MRE11 (MRE11 double strand break repair nuclease)
- ATM (ATM serine/threonine kinase)
- HUS1 (HUS1 checkpoint clamp component)
- CHEK2 (checkpoint kinase 2)
- FANCF (FA complementation group F)
- RAD50 (RAD50 double strand break repair protein)
- BRCA1 (BRCA1 DNA repair associated)
- CHEK1 (checkpoint kinase 1)
